Compounds and their targets, DrugCentral
Organism: Helicobacter pylori (strain HPAG1)

quercetin: D-alanine--D-alanine ligase (ddl; pKi 5.37; enzyme)
